postsynapse organization
Homo sapiens, Gene Ontology annotations

A process that is carried out at the cellular level which results in the assembly, arrangement of constituent parts, or disassembly of a postsynapse.

Identifier: GO:0099173
Synonyms: postsynapse development; postsynapse organisation
Parent terms: is a cellular component organization; part of synapse organization
Child terms with annotated genes: postsynaptic membrane organization (21); dendritic spine organization (28); postsynapse assembly (22); postsynaptic specialization organization (37); postsynaptic cytoskeleton organization (23)
Aspect: biological process
Evidence codes: IDA direct assay; IEA electronic annotation; IMP mutant phenotype

Genes annotated directly (1):
- ARHGAP39 (Rho GTPase activating protein 39): involved in, IDA (occurs in glutamatergic synapse; occurs in hippocampal formation) PMID:24656827; IMP (occurs in glutamatergic synapse; occurs in hippocampal formation) PMID:24656827

Genes annotated directly: involved in, IEA (12):
- NRP1 (neuropilin 1)
- DVL1 (dishevelled segment polarity protein 1)
- STK38 (serine/threonine kinase 38)
- CNKSR2 (connector enhancer of kinase suppressor of Ras 2)
- ITGA3 (integrin subunit alpha 3)
- DLG5 (discs large MAGUK scaffold protein 5)
- ADAM10 (ADAM metallopeptidase domain 10)
- ACTN1 (actinin alpha 1)
- HIP1R (huntingtin interacting protein 1 related)
- LAMA5 (laminin subunit alpha 5)
- SPTBN2 (spectrin beta, non-erythrocytic 2)
- WASF2 (WASP family member 2)

Further genes annotated to more specific terms (92):
- ACTB (actin beta)
- ACTBL2 (actin beta like 2)
- ACTG1 (actin gamma 1)
- ACTL8 (actin like 8)
- ACTN2 (actinin alpha 2)
- APOE (apolipoprotein E)
- ARC (activity regulated cytoskeleton associated protein)
- ARF1 (ARF GTPase 1)
- ARF6 (ARF GTPase 6)
- C1QL2 (complement C1q like 2)
- C1QL3 (complement C1q like 3)
- CADM1 (cell adhesion molecule 1)
- CDC42 (cell division cycle 42)
- CDH2 (cadherin 2)
- CHRNA7 (cholinergic receptor nicotinic alpha 7 subunit)
- CHRNB1 (cholinergic receptor nicotinic beta 1 subunit)
- CNTNAP1 (contactin associated protein 1)
- CRK (CRK proto-oncogene, adaptor protein)
- CRKL (CRK like proto-oncogene, adaptor protein)
- CSMD2 (CUB and Sushi multiple domains 2)
- CTNND2 (catenin delta 2)
- DBNL (drebrin like)
- DIP2A (DIP2 acetate--CoA ligase A)
- DLG1 (discs large MAGUK scaffold protein 1)
- DLG2 (discs large MAGUK scaffold protein 2)
- DLG3 (discs large MAGUK scaffold protein 3)
- DLG4 (discs large MAGUK scaffold protein 4)
- DNAJA3 (DnaJ heat shock protein family (Hsp40) member A3)
- DOCK10 (dedicator of cytokinesis 10)
- ENAH (ENAH actin regulator)
- EPHB1 (EPH receptor B1)
- EPHB2 (EPH receptor B2)
- EPHB3 (EPH receptor B3)
- EZR (ezrin)
- FARP1 (FERM, ARH/RhoGEF and pleckstrin domain protein 1)
- FNTA (farnesyltransferase, CAAX box, subunit alpha)
- FYN (FYN proto-oncogene, Src family tyrosine kinase)
- GIT1 (GIT ArfGAP 1)
- GPHN (gephyrin)
- IGF1R (insulin like growth factor 1 receptor)
- INA (internexin neuronal intermediate filament protein alpha)
- INSR (insulin receptor)
- INSYN1 (inhibitory synaptic factor 1)
- ITGB3 (integrin subunit beta 3)
- LGMN (legumain)
- LHFPL4 (LHFPL tetraspan subfamily member 4)
- LRP4 (LDL receptor related protein 4)
- LRRC4 (leucine rich repeat containing 4)
- MTMR2 (myotubularin related protein 2)
- MUSK (muscle associated receptor tyrosine kinase)
- MYH10 (myosin heavy chain 10)
- MYO9A (myosin IXA)
- NEFH (neurofilament heavy chain)
- NEFL (neurofilament light chain)
- NLGN1 (neuroligin 1)
- NLGN2 (neuroligin 2)
- NLGN3 (neuroligin 3)
- NOS1AP (nitric oxide synthase 1 adaptor protein)
- NPTX1 (neuronal pentraxin 1)
- NRXN1 (neurexin 1)
- NRXN2 (neurexin 2)
- NRXN3 (neurexin 3)
- NTNG2 (netrin G2)
- OPHN1 (oligophrenin 1)
- PAK3 (p21 (RAC1) activated kinase 3)
- PICK1 (protein interacting with PRKCA 1)
- POTEE (POTE ankyrin domain family member E)
- POTEF (POTE ankyrin domain family member F)
- POTEI (POTE ankyrin domain family member I)
- POTEJ (POTE ankyrin domain family member J)
- POTEKP (POTE ankyrin domain family member K, pseudogene)
- PPFIA2 (PPFI scaffold protein A2)
- PRICKLE1 (prickle planar cell polarity protein 1)
- PRNP (prion protein (Kanno blood group))
- PTEN (phosphatase and tensin homolog)
- RAC3 (Rac family small GTPase 3)
- RAPSN (receptor associated protein of the synapse)
- RELN (reelin)
- SH3GL2 (SH3 domain containing GRB2 like 2, endophilin A1)
- SHANK1 (SH3 and multiple ankyrin repeat domains 1)
- SHANK3 (SH3 and multiple ankyrin repeat domains 3)
- SHISA7 (shisa family member 7)
- SRCIN1 (SRC kinase signaling inhibitor 1)
- SYNGAP1 (synaptic Ras GTPase activating protein 1)
- TANC2 (tetratricopeptide repeat, ankyrin repeat and coiled-coil containing 2)
- TMEM108 (transmembrane protein 108)
- TREM2 (triggering receptor expressed on myeloid cells 2)
- WASL (WASP like actin nucleation promoting factor)
- WNT5A (Wnt family member 5A)
- WNT7A (Wnt family member 7A)
- ZDHHC12 (zDHHC palmitoyltransferase 12)
- ZNF365 (zinc finger protein 365)
